Gene list: UDP-GlcNAc
Organism: Homo sapiens
Source: Harmonizome dataset MW Enzyme Metabolite Associations
Set type: metabolite
Association: protein-metabolite associations from low-throughput or high-throughput metabolomics studies
Measurement: association by data aggregation
Link: https://www.kegg.jp/entry/C00043

Genes (7):
- B3GNT2 (UDP-GlcNAc:betaGal beta-1,3-N-acetylglucosaminyltransferase 2)
- B3GNT3 (UDP-GlcNAc:betaGal beta-1,3-N-acetylglucosaminyltransferase 3)
- B3GNT4 (UDP-GlcNAc:betaGal beta-1,3-N-acetylglucosaminyltransferase 4)
- DPAGT1 (dolichyl-phosphate N-acetylglucosaminephosphotransferase 1)
- GNE (glucosamine (UDP-N-acetyl)-2-epimerase/N-acetylmannosamine kinase)
- OGT (O-linked N-acetylglucosamine (GlcNAc) transferase)
- UAP1 (UDP-N-acetylglucosamine pyrophosphorylase 1)
